ILF3-AS1
Homo sapiens, miEAA, NPInter precursor

microRNAs (3):
hsa-mir-122, hsa-mir-150, hsa-mir-421
